Organism: Danio rerio
Source: Alliance of Genome Resources disease annotations
Evidence codes: IEA electronic annotation

Associated genes (1):
- tsen54 (TSEN54 tRNA splicing endonuclease subunit): implicated via orthology, IEA based on TSEN54 (Hsa), Tsen54 (Dme)

Disease: pontocerebellar hypoplasia type 4
A pontocerebellar hypoplasia that is characterized by progressive microcephaly, hypertonia, myoclonus, seizure and early lethality, has material basis in autosomal recessive inheritance of mutation in the TSEN54 gene.
Identifier: DOID:0060273
Synonyms: fatal infantile encephalopathy with olivopontocerebellar hypoplasia; olivopontocerebellar hypoplasia lethal type; PCH4; Young McKeever Squier syndrome
Parent terms: is a pontocerebellar hypoplasia
